Organism: Homo sapiens
Source: ChEA3 tissue library, cervix
Content: genes co-expressed with the factor in samples of this tissue

Co-expressed genes (299):
MLYCD, KRT18P57, YPEL4, NEURL4, SLC22A25, ZBTB32, TEN1-CDK3, SDHAP1, TAF1, ACAA1, NBPF1, PDPR, LRRC37A17P, AP000925.2, FAM86DP, CCDC150P1, DUXAP9, TBC1D3B, RP11-726G1.1, ZSWIM8, LINC00680, PELI3, GUSBP6, CSPG4, RP11-458D21.5,
NUMA1, RP3-472M2.2, BMS1P2, TLN2, PRDM11, ACTG1P3, BMS1P1, CICP14, CTB-75G16.1, ULK4P1, FBXL22, BMS1P22, FDPSP3, EIF4ENIF1, RP11-572F4.1, GUSBP2, L3HYPDH, RP11-392E22.9, POLR1HASP, PDZK1, SGSM2, GUSBP1, AGAP5, SLC71A3P, PDPK2P,
ZBTB45P1, USP54, SPDYE1, C20orf204, NUTM2B, TPCN2, PDPK1, CTC-527H23.1, NBPF11, LMLN, RPL23AP52, ARRB1, HNRNPA1P76, KCTD13, MMRN2, CECR7, RP11-98J23.2, LRRC37BP1, STRIP1, TTN, TANGO6, SPDYE5, RP11-574K11.31, THBS3, CROCC,
TAOK1, BCR, ZNF518A, RP11-504P24.3, PTPRB, TK2, CROCCP2, THTPA, FBXW8, PZP2P, RP11-345P4.6, FAM231D, HSPA12A, AKAP13, RP11-124L9.6, RP11-576N17.3, GSTM2, RAB40A, ZNF839, ANKFY1, PYY2, SERHL2, MMP24, BX004987.1, OGFOD2,
CSPG4P12, CASP8AP2, RP11-384K6.6, PARGP1, AGAP4, FLRT1, IRF5P1, MATN1, FANCC, GFOD3P, SETMAR, PAPLN, BEND3P3, GUSBP4, HNRNPA1P68, SRGAP2, CSPG4P10, LRRC37B, CPSF1P1, GRIP2, NBPF12, XKR5, BEAN1, SLC45A4, BPHL,
RP4-803A2.2, SLC7A4, PTEN, FAR2P2, CCDC180, VASH1, RP11-43F13.1, BMS1P4, SNRPCP4, MRPS6P2, RP11-686G8.1, SUN2, SPECC1L, LRIG2, PCBP2P1, ST6GALNAC6, TMEM260, ZNF337, TRIOBP, RP11-100G15.12, FAM135B, KRT18P61, CTB-20D2.1, RFX4, CROCC2,
KDM8, TTBK2, CSNK1A1P1, KCNIP1, KLHL42, SULT1A3, RP4-533D7.3, BLID, HEATR4, C14orf180, HOXB3, PDXDC1, RP11-1281K21.2, ULK4P2, RP11-252A24.2, ADAM20, FAM86HP, PRPH, OFD1P6Y, INSL6, JRK, ALX3, CYP4A11, RCL1, ZBTB45,
PHKG2, H2BP2, PTCHD3P2, PCGF3, RP11-495P10.10, NPM1P43, KIF28P, BPIFB9P, GUSBP9, FDPSP7, MBLAC1, PICK1, GPR78, RP1-283E3.4, RNF103, AC097374.2, KCNJ13, TUBA3D, RP11-949J7.8, LRRC37A2, SSPOP, GAN, HMGN2P35, RAB43, KRT18P4,
OVOS2P, AP000304.12, SYNE3, CUL9, UBE2L2, SARM1, TREH, NR2E3, NBEA, CHRNB2, DNMBP, VIPR1, PARG, E2F4, TACR2, RP11-144C15.1, TMEM231, TIMM23B, CSPG4P13, NKAPP1, IVD, CTC-250P20.2, CTD-2311M21.2, HOXD3, C1QTNF9,
SPDYE15, RPL13P6, ZNF19, SMTN, PAX9, BCLAF3, AL589743.1, RHOBTB2, RP11-697N18.3, DNM1P51, RP11-454P7.3, AF011889.5, ENO4, CSNK1G1, RP11-401E9.3, VENTXP6, FGF14, SMG1P7, INO80D, RP11-23J9.7, KRTAP5-11, TAS2R12P, AP000347.4, RBBP4P2, SLC35F4,
IGFL4, HCG27, TCL1B, HMGN2P38, SLC25A18, ACKR5, TPTEP1, SIGLEC16, KCNJ10, BP-2189O9.2, AC130709.1, NUTM2A, ZNF316, EEF1DP7, CTD-2104P17.1, FHL1, RP11-1023L17.1, SUGT1P3, ENDOU, RPSAP41, KCNIP2, RP11-807E13.2, PFN1P8, SPDYE6, RP11-274B21.3,
LRRC9, LA16C-60H5.7, CD99P1, MYH11, GOLGA7B, NUTM2D, ST13P10, SLC5A1, CSPG4P11, FRMPD2, PRR13P1, RAB28P5, XX-CR54.1, AGAP10P, AMZ1, RP11-98L12.2, H2AZP1, AKAP17BP, MED28P7, ANKRD20A17P, TMC3, CTB-16J4.1, SULT1A2, FOXD3

Transcription factor: ZFP41 (ZFP41 zinc finger protein)
